# SPO22 (Spo22p)

Organism: Saccharomyces cerevisiae
Source: TFLink, small- and large-scale evidence

Targets (2):
- MDH2 (malate dehydrogenase MDH2)
- TRM13 (tRNA:m4X modification enzyme)
